# Asthenia

Organism: Homo sapiens
Source: Harmonizome dataset CTD Gene-Disease Associations
Set type: disease
Association: gene-disease associations by manual literature curation
Measurement: association by literature curation

Genes (155):
IL2, CASP3, CAT, IL6, BCL2, ABCB1, TNF, FAS, PTGS2, EGFR, CASP9, IL1B, MAPK3, MAPK1, CASP8, BAX, CCL2, VEGFA, IFNG, AKT1, TP53, CYP1A2, IL10, CCND1, ABCG2,
TNFSF10, CDKN1A, CYP3A4, BCL2L1, STAT3, RELA, SOD2, MPO, SLC22A2, ABCC3, CLU, FASLG, CDKN1B, NFKBIA, TGFB1, NOS2, COL1A1, FOS, RB1, TNFRSF10B, SOD1, JUN, CSF2, MAPK14, BDNF,
PARP1, CD40LG, H2AX, IL4, CASP7, TFAP2A, BAK1, CXCL8, VCAM1, BID, DDIT3, NOS3, MMP2, SPP1, BIRC5, FGF2, MCL1, EPCAM, CYP3A5, XIAP, ABCC2, BRCA1, MYC, PCNA, GSTP1,
NR1I2, CCNG2, HMOX1, PDPK1, BECN1, PLAU, MMP9, DPYD, RBM17, ABCC1, PPARG, CYP1A1, S100P, MAPK8, TLR4, ATP2A2, STAT1, NFKB1, EPO, HSPA5, CCNB1, TGFA, NPPB, BIRC2, TYMP,
CFD, INSIG1, TGFB2, ACTA2, EGF, NFE2L2, ERBB3, ABCC5, XBP1, HSPA2, EDN1, CYP2D6, MGMT, COL4A1, CDK2, PMAIP1, TIMP2, AGT, TNFRSF10A, BIN1, CCL5, TYMS, IL2RA, CTNNB1, LEP,
MTOR, NRP1, CHI3L1, EIF2AK3, TNFRSF1A, PRKCA, CYP1B1, LOXL2, CRP, PSMB2, CDKN2A, CCN2, IGFBP7, FDFT1, AVP, TOP2A, HBEGF, CASP2, DFFA, KCNH2, PLA2G4A, CYCS, ICAM1, AXL, APAF1,
MDM2, SERPINE1, TERT, SCD, EGR1

Link: http://ctdbase.org/detail.go?type=disease&acc=MESH:D001247
